# metal ion transmembrane transporter activity

Organism: Escherichia coli K-12
Source: Gene Ontology annotations
Aspect: molecular function
Evidence codes: IEA electronic annotation

Enables the transfer of metal ions from one side of a membrane to the other.

Genes annotated directly: enables, IEA (5):
mntH, fieF, zupT, zntB, corA

Further genes annotated to more specific terms (51):
- afuC (ABC transporter ATP-binding protein AfuC)
- bcr (multidrug efflux pump Bcr)
- chaA (Na(+)/K(+):H(+) antiporter ChaA)
- copA (Cu(+) exporting P-type ATPase;soluble Cu(+) chaperone)
- cusA (copper/silver export system RND permease)
- cusB (copper/silver export system membrane fusion protein)
- cusC (copper/silver export system outer membrane channel)
- cvrA (putative K(+):H(+) antiporter)
- feoB (Fe(2(+)) transporter FeoB)
- fhuC (Fe(3(+)) hydroxamate ABC transporter ATP binding subunit)
- fhuE (ferric coprogen/ferric rhodotorulic acid outer membrane transporter)
- gltS (glutamate:sodium symporter)
- kch (K(+) channel Kch)
- kdpA (K(+) transporting P-type ATPase subunit KdpA)
- kdpB (K(+) transporting P-type ATPase subunit KdpB)
- kdpC (K(+) transporting P-type ATPase subunit KdpC)
- kdpF (K(+) transporting P-type ATPase subunit KdpF)
- kefB (K(+) : H(+) antiporter KefB)
- kefC (K(+) : H(+) antiporter KefC)
- kup (K(+):H(+) symporter Kup)
- lplT (lysophospholipid transporter)
- mdfA (multidrug efflux pump MdfA/Na(+):H(+) antiporter/K(+):H(+) antiporter)
- mdtM (multidrug efflux pump/bile salt:H(+) antiporter/Na(+):H(+) antiporter/K(+):H(+) antiporter)
- melB (melibiose:H(+)/Na(+)/Li(+) symporter)
- mgtA (Mg(2(+)) importing P-type ATPase)
- mntP (Mn(2(+)) exporter)
- nhaA (Na(+):H(+) antiporter NhaA)
- nhaB (Na(+):H(+) antiporter NhaB)
- nikB (Ni(2(+)) ABC transporter membrane subunit NikB)
- nikC (Ni(2(+)) ABC transporter membrane subunit NikC)
- nikD (Ni(2(+)) ABC transporter ATP binding subunit NikD)
- nikE (Ni(2(+)) ABC transporter ATP binding subunit NikE)
- panF (pantothenate:Na(+) symporter)
- pitA (metal phosphate:H(+) symporter PitA)
- putP (proline:Na(+) symporter)
- rcnA (Ni(2(+))/Co(2(+)) exporter)
- sstT (serine/threonine:Na(+) symporter)
- trkA (NAD-binding component of Trk potassium transporters)
- trkG (Na(+)-dependent K(+) transporter TrkG)
- trkH (K(+) transporter TrkH)
- yaaJ (putative transporter YaaJ)
- ybhL (Bax1-I family protein YbhL)
- yccA (modulator of FtsH protease)
- ydfJ (putative transporter YdfJ)
- yjbB (putative inorganic phosphate export protein YjbB)
- yjcE (putative transporter YjcE)
- yrbG (putative transport protein YrbG)
- zitB (Zn(2(+))/Cd(2(+))/Ni(2(+))/Cu(2(+)) exporter)
- zntA (Zn(2(+))/Cd(2(+))/Pb(2(+)) exporting P-type ATPase)
- znuB (Zn(2(+)) ABC transporter membrane subunit)
- znuC (Zn(2(+)) ABC transporter ATP binding subunit)

Identifier: GO:0046873
Parent terms: is a monoatomic cation transmembrane transporter activity
Child terms with annotated genes: potassium ion transmembrane transporter activity (18); sodium ion transmembrane transporter activity (16); calcium ion transmembrane transporter activity (4); lead ion transmembrane transporter activity (1); magnesium ion transmembrane transporter activity (3); transition metal ion transmembrane transporter activity (24); metal cation:monoatomic cation antiporter activity (12)
